GGT7
Homo sapiens, miEAA, miRTarBase mature

microRNAs (8):
hsa-miR-140-3p, hsa-miR-197-3p, hsa-miR-331-3p, hsa-miR-4650-5p, hsa-miR-6511a-3p, hsa-miR-6511b-3p, hsa-miR-6791-3p, hsa-miR-6829-3p
